# regulation of mitotic cell cycle spindle assembly checkpoint (GO:0090266)

Organism: Drosophila melanogaster
Source: FlyEnrichr library GO Biological Process GeneRIF Predicted zscore
Set type: genes predicted for the term from their co-expression with genes already linked to it

Genes (14):
Sym, Sas-4, rig, PolD1, Cenp-C, CoRest, Nup154, elg1, mu2, feo, nito, Marcal1, Mcm2, mus101
